Transcription factor: JUN (Jun proto-oncogene, AP-1 transcription factor subunit)
Species: Homo sapiens
Database: ChEA3 tissue library, all tissues
Content: genes co-expressed with the factor in samples of this tissue

Co-expressed genes (300):
HSPA1A, HES1, FOSB, JUND, SOX9, HSP90AA1, ATF3, NTN1, MIR9-1HG, NR4A1, HSPE1, RHOB, MAP3K19, DNAJB4, FOS, SOX2, CSRNP1, HSPA1B, NPAS3, ZFP36L1, FABP7, FKRP, BTG2, ZFP36, PER1,
RPL19P18, EGR1, HSPH1, KLF6, ID4, CCN1, JUNB, KLF2, CTC-273B12.7, DNAJB1, PTCH1, TMEM150B, IRX2, ANKRD20A2P, IER2, SPARCL1, FGFBP3, TJAP1, KLF4, MCL1, AC011530.4, UBB, CH507-42P11.8, PFN4, ARC,
PPP1R15A, QKI, WNT7A, TOB2, HSPA7, EDNRB, MORN5, FOXQ1, NCAN, DDX6, IER5, ARMC3, RGCC, MYADM, SLIT1, MNS1, KCND3, MLF1, AK6P1, MIDN, GPC5, DTX4, PXDC1, GPCPD1, NKX6-1,
CLK1, IRS2, NFKBIZ, TCIM, HNRNPMP1, C11orf96, EN2, POU3F3, RP11-574K11.31, APCDD1, FOXC1, MFSD2A, C2CD4B, GADD45B, SOX17, BRD2, H1-10, SCRG1, CTD-2015B23.2, RASGRP3, NR4A2, MED12, SPON1, NTRK2, SLC6A11,
SPAG9, IRF2BP2, SULT1C2, TNFAIP3, LRRC4C, PLK3, FOSL2, PLPP3, CADM4, BTG1, CLNK, SF1, FOXS1, EBF4, SCN1A, LRRIQ3, EGR3, CCN2, FIBIN, EPC1, DYNLT5, CIC, TRIB1, FABP5, SELE,
KIF9, SKI, CHRNE, POU3F4, SERTAD2, ZMIZ1, MT-ATP8, DAW1, CSNK1E, MEF2D, EFNB2, HEY1, ERCC4, LENG8, AC108925.1, RP11-1018J11.1, NEDD9, CHCHD2P9, ADAMTS1, RGMA, PKD1P1, TNRC18, PRB4, SPAG17, HBEGF,
CFAP52, MYLIP, RP11-958N24.1, EGFL8, TMEM170A, SYT11, PLEKHG2, AC006026.1, PLXDC1, EGR2, BAG3, WWC1, DCLK2, SRF, BRD1, ZBTB20, FOXF2, CRYAB, EEPD1, HSPB1, TUBBP2, DUSP8, SOX18, TRPC6, DLL4,
KDM2A, SRGAP3, IGFBP7, ATP13A4, DYDC2, VPS37B, RPL9, ARMC10, NPHP3-ACAD11, BHLHE40, ITIH5, RERE, CNPY1, PHF1, CBX4, FUT1, SALL3, PELI1, TEX26, TRIM8, GUCY1A2, LMO2, CASP12, SLC25A25, ANKRD36BP1,
PRAG1, NOTCH3, KDM6B, LIPG, C7orf57, SLC2A1, CXCR4, CHD6, ARHGEF26, TMPRSS11F, AC009022.1, TAMALIN, DUSP1, TSPYL2, HEY2, IER5L, KMT2B, HSPA12B, MT-ND3, MAN2C1, SULT1C4, DEFB109A, MYO15B, ANKRD37, PNRC1,
HIGD1B, SRRM2, GS1-309P15.4, TREH, CCDC3, GDPD2, TSPAN14, TECPR1, SORCS2, HSPD1P16, SEMA5B, NFIX, OR4A49P, GTF2IP1, CPXM2, PACRG, SOCS3, TAF1C, ZC3H12A, RP11-10G12.2, DNAAF9, IQCN, HES5, CHD3, CDO1,
NFIL3, APOLD1, RALGDS, GPR62, SULF1, ZSWIM8, SNRNP70, CDKN1B, RASSF10, ZBTB7A, SMOC1, NUTM2F, TTYH2, PAICSP1, FOXA2, CXCL2, FBRS, MXD1, CRTC2, CSPG5, ADGRF5, ENGASE, MLLT6, PDE9A, DDX17,
KIRREL3, TTYH3, SLC15A2, CREBBP, SON, PDGFRB, VIM, ZNF428, LDLR, MSI2, SCML1, RNF220, PHF2, JAM2, SPTAN1, ADCYAP1R1, DIPK1C, ABAT, NR2F1, PPP1R42, MN1, ZNF503, SHANK3, SFPQ, C2orf72
